# Classical barrett’s esophagus cell, Esophagus

Organism: Homo sapiens
Source: CellMarker 2.0
Tissue: Esophagus
Condition: normal

Marker genes (1):
- KRT8 (keratin 8): experiment (PMID 33882290)

Papers: Reactivation of the Hedgehog pathway in esophageal progenitors turns on an embryonic-like program to initiate columnar metaplasia. Cell stem cell 2021 (PMID 33882290)
